# Surgical Wound

Organism: Rattus norvegicus
Source: Rat Genome Database disease ontology annotations
Evidence codes: IEP expression pattern; IMP mutant phenotype; ISO sequence orthology

An incision made during a surgical procedure.

Genes annotated directly (4):
- Dll4 (delta like canonical Notch ligand 4): treatment, IEP PMID:34256844
- Fgf2 (fibroblast growth factor 2): IMP PMID:10947943
- Notch1 (notch receptor 1): ameliorates, ISO PMID:30886104
- Pdgfb (platelet derived growth factor subunit B): IMP PMID:10947943

Identifier: DOID:9000713
Synonyms: Surgical Incision; Surgical Incisions; Surgical Wounds
Parent terms: is a Wounds and Injuries
